Organism: Mus musculus
Source: Gene Ontology annotations
Aspect: molecular function
Evidence codes: IBA biological aspect of ancestor; IEA electronic annotation; ISO sequence orthology; ISS sequence or structural similarity; TAS traceable author statement

Genes annotated directly (8):
- Angpt1 (angiopoietin 1): enables, TAS PMID:10051567
- Angpt2 (angiopoietin 2): enables, TAS PMID:10051567
- Angpt4 (angiopoietin 4): enables, TAS PMID:10051567
- Cd2ap (CD2-associated protein): enables, ISO
- Pgf (placental growth factor): enables, IBA
- Vegfa: enables, ISS; IBA; IEA; ISO
- Vegfb: enables, IBA
- Vegfd: enables, IBA; ISO; IEA

Further genes annotated to more specific terms (8):
- Dab2ip (disabled 2 interacting protein)
- Cadm4 (cell adhesion molecule 4)
- Pdcl3 (phosducin-like 3)
- Itgb3 (integrin beta 3)
- Ccdc88a (coiled coil domain containing 88A)
- Vegfc
- Cdh5 (cadherin 5)
- Grem1 (gremlin 1, DAN family BMP antagonist)

GO term: vascular endothelial growth factor receptor binding
Binding to a vascular endothelial growth factor receptor.
Identifier: GO:0005172
Synonyms: VEGF receptor binding; VEGFR binding
Parent terms: is a cytokine receptor binding; is a growth factor receptor binding
Child terms with annotated genes: vascular endothelial growth factor receptor 1 binding (3); vascular endothelial growth factor receptor 2 binding (8); vascular endothelial growth factor receptor 3 binding (2)
